Transcription factor: PHOX2B (paired like homeobox 2B)
Species: Homo sapiens
Database: ChEA3, ARCHS4 co-expression library
Content: the 300 genes whose expression follows the factor's most closely across public RNA-seq samples

Co-expressed genes (300):
HAND2, TLX2, PHOX2A, CHRNA3, DDX1, GFRA2, MYCN, SHD, INSM2, NEFL, RGS5, DBH, PRRT4, KIF26A, MARCHF11, EML5, DQX1, SLC6A2, NBAS, ELAVL4, TWIST1, TMPRSS15, MAB21L2, NEFM, DOK4,
UNC5C, RCOR2, SLC10A4, LRATD1, CBX2, SLIT3, RET, KLHL13, CEP44, ANTXR1, FAM222A, PRPH, UNC5B, ELAVL2, KIF21A, GATA2, DCAF7, RIMS4, POU6F2, STMN2, HMX1, IGFBPL1, GPRIN1, CBX1, CHRNB2,
PRCD, XKR7, CRACD, CELF3, ISL1, ESRRG, SLC18A3, GRK3, VEGFD, SPDYE5, ZNF704, SORCS1, BOLA3P3, CACNG4, NKX6-1, PHF21B, CDH24, MAB21L1, SSBP3, CNTFR, RBMS3, STAC, TBX3, GPR173, TLCD3B,
MEX3A, RIMS3, DPYSL4, ICA1, CRMP1, PLXNA4, FAM163A, NKAIN1, MTCL3, TUB, ADAM22, RTL1, HOXD9, NT5DC2, HTR3A, E2F1, HOXD3, RSL24D1P8, ERGIC3, ALYREF, FSCN1, PCBP4, RIMBP2, PODXL2, KDM1A,
ONECUT2, NSG2, CHRNB4, CCT3, RBFOX2, SMARCA4, ZNF664, PRSS12, RGS4, KIF26B, PLEKHA6, AUTS2, SAMD11, SLC5A7, MANEAL, MARCKSL1, HAND1, DDC, ANKRD13B, SRRM3, FEV, BASP1, KHDRBS3, CLUL1, NCAM1,
LRRN3, TUBB, CELF6, KIAA1549, MACROH2A2, PANK3, STMN3, SOX12, ADGRL2, TUBB3, RPL27A, CHRNA5, DPYSL5, FSD1, SARM1, DCHS1, CENPV, TOMM20, RNF150, DHX40, RBP1, ELAVL3, STRA6, TUBA1C, IGSF3,
LHX4, PRLHR, ARVCF, UBE2O, B4GALNT4, DBN1, H3-3A, UBE2S, FNDC5, CHD4, MAP6, IGF2BP1, DACH1, ANKS1A, SEZ6L2, SLC6A15, GLCCI1, CEP170, ZNF536, SNRNP35, CBX8, P2RX3, ACVR2B, RALGDS, EBF3,
GSK3B, L1CAM, INSRR, NSD2, PLCG1, SLC4A8, TENM4, MXRA7, YBX1, EEF1A2, INA, CHRNA7, CUX2, ZNF853, PPM1E, NELL2, GAL, ILF3, NHLH2, TTBK1, CELSR3, UCHL1, DOC2B, MEIS2, MLLT11,
GPC2, MTMR4, PLPPR3, THSD7B, MSANTD3-TMEFF1, FOXK2, CLVS2, SPTBN2, MYEF2, KPNB1, TBCD, FBXO10, FAM167A, CACNG7, TUBB2B, TMEM132A, JPT1, HS3ST5, BRSK2, TMEM132E, SBK1, KCNK15, CAMSAP1, NMNAT2, TCAF1,
MCRIP1, GRIK5, ACLY, IGLON5, CACNA2D1, MAZ, LHFPL4, MSI2, RPL6, KCNH2, KHDRBS1, ST8SIA2, TBC1D16, CARMIL3, SAMD1, CBX3, HNRNPA0, TENM3, LZTS1, GNG4, TBKBP1, GOLGA2P7, SMAD9, KCNQ2, YWHAG,
GTF2IP1, TMEM108, NREP, HOXC4, H1-10, RTF2, PTPRS, UBQLN4, GTF2I, PCOLCE, CPT1C, RTL5, TRIM67, TMSB10, CERK, PFDN4, CYGB, ZMIZ1, BEGAIN, CCAR2, MYT1, REC8, KIF5C, TMEFF1, BCL7A,
ZNF423, CHAT, NTRK1, GPSM1, GDAP1L1, SUMO2, MEX3D, ARHGAP36, DPYSL3, KIAA0408, CTAG2, RNF157, MTA1, PRRC2B, CYB561, GAP43, TAGLN3, ATCAY, SSRP1, FOXR2, TCF3, CSNK1E, RAC3, TMEM237, SV2C
